Organism: Xenopus laevis
Source: Gene Ontology annotations
Aspect: molecular function
Evidence codes: ISS sequence or structural similarity

Genes annotated directly (1):
- grik2.S (glutamate receptor, ionotropic, kainate 2 S homeolog): enables, ISS

GO term: extracellularly glutamate-gated ion channel activity
Enables the transmembrane transfer of an ion by a channel that opens when glutamate is bound by the channel complex or one of its constituent parts on the extracellular side of the plasma membrane.
Identifier: GO:0005234
Synonyms: extracellular-glutamate-gated ion channel activity
Parent terms: is a excitatory extracellular ligand-gated monoatomic ion channel activity
